WASHC4 (Homo sapiens): relations recorded in MSigDB transcription factor motif sets

WASHC4 has its expression controlled by ARNT; EGR4; ELK1; IRF7; MYC; PAX2.